Organism: Homo sapiens
Source: Enrichr library Phosphatase Substrates from DEPOD
Set type: substrates of a phosphatase
Resource: http://www.koehn.embl.de/depod/

Genes (25):
BAD CANX CRYAA CSNK1E DMN1 DNM1L DNM2 ELK1 FLNA GAD1 GAD2 GSK3B HSPB1 IL33 JUN KSR2 MAPT NFATC2 PPP1R1B PPP1R8 PRKAR2A RCAN1 SLC10A1 SSH1 VASP

Gene set: PPP3CA
